microRNA set: VPS37C
Species: Homo sapiens
Database: miEAA, miRTarBase mature

microRNAs (44):
hsa-miR-124-3p, hsa-miR-1249-5p, hsa-miR-1253, hsa-miR-149-3p, hsa-miR-185-3p, hsa-miR-1915-3p, hsa-miR-3154, hsa-miR-3175, hsa-miR-3179, hsa-miR-3202, hsa-miR-3652, hsa-miR-421, hsa-miR-4271, hsa-miR-4430, hsa-miR-4492, hsa-miR-4498, hsa-miR-4534, hsa-miR-4709-5p, hsa-miR-4725-3p, hsa-miR-4728-5p, hsa-miR-4747-5p, hsa-miR-4797-5p, hsa-miR-4802-5p, hsa-miR-5001-5p, hsa-miR-5196-5p,
hsa-miR-5586-3p, hsa-miR-6515-5p, hsa-miR-6764-5p, hsa-miR-6770-5p, hsa-miR-6771-3p, hsa-miR-6780b-5p, hsa-miR-6783-5p, hsa-miR-6785-5p, hsa-miR-6797-5p, hsa-miR-6805-5p, hsa-miR-6825-5p, hsa-miR-6846-5p, hsa-miR-6848-5p, hsa-miR-6883-5p, hsa-miR-744-5p, hsa-miR-7515, hsa-miR-759, hsa-miR-762, hsa-miR-8082
